GO term: cobalamin binding
Species: Danio rerio
Database: Gene Ontology annotations
Description: Binding to cobalamin (vitamin B12), a water-soluble vitamin characterized by possession of a corrin nucleus containing a cobalt atom.
Identifier: GO:0031419
Synonyms: vitamin B12 binding
Parent terms: is a vitamin binding; is a tetrapyrrole binding; is a heterocyclic compound binding
Aspect: molecular function
Evidence codes: IBA biological aspect of ancestor; IDA direct assay; IEA electronic annotation

Genes annotated directly (2):
- tcnbb (transcobalamin beta b): enables, IDA PMID:30237171
- tcn2 (transcobalamin II): enables, IDA PMID:22532867; IDA PMID:30237171; IEA; IBA
